Gene set: Cobalamin Transport (GO:0015889)
Species: Homo sapiens
Database: Enrichr library GO Biological Process 2026
Set type: genes annotated to a Gene Ontology biological process
Resource: http://www.geneontology.org/

Genes (9):
- LRP2 (LDL receptor related protein 2)
- ABCC1 (ATP binding cassette subfamily C member 1 (ABCC1 blood group))
- ABCD4 (ATP binding cassette subfamily D member 4)
- TCN1 (transcobalamin 1)
- AMN (amnion associated transmembrane protein)
- CD320 (CD320 molecule)
- CBLIF (cobalamin binding intrinsic factor)
- CUBN (cubilin)
- TCN2 (transcobalamin 2)
